# Russell-Silver syndrome

Organism: Homo sapiens
Source: DisGeNET, curated associations
Class: Disease or Syndrome

Associated genes (10):
- IGF2 (insulin like growth factor 2): score 0.70; CTD, GENOMICS_ENGLAND; 2 papers
- H19 (H19 imprinted maternally expressed transcript): score 0.60; CTD, GENOMICS_ENGLAND; 2 papers
- HMGA2 (high mobility group AT-hook 2): score 0.44; GENOMICS_ENGLAND; 1 papers
- CDKN1C (cyclin dependent kinase inhibitor 1C): score 0.40; GENOMICS_ENGLAND; 1 papers
- PLAG1 (PLAG1 zinc finger): score 0.40; GENOMICS_ENGLAND; 1 papers
- IGFBP3 (insulin like growth factor binding protein 3): score 0.34; GENOMICS_ENGLAND; 1 papers
- CSH1 (chorionic somatomammotropin hormone 1): score 0.33; CTD; 1 papers
- IGFBP1 (insulin like growth factor binding protein 1): score 0.33; GENOMICS_ENGLAND; 1 papers
- FOXP2 (forkhead box P2): score 0.31; CTD; 1 papers
- GH2 (growth hormone 2): score 0.30; CTD; 1 papers

UMLS: C0175693
